Organism: Homo sapiens
Source: Harmonizome dataset Pathway Commons Protein-Protein Interactions
Set type: interacting protein
Association: protein-protein associations from low-throughput or high-throughput protein-protein interaction data
Measurement: association by data aggregation

Genes (1746):
AAK1, AARS1, AARSD1, AASS, ABCB7, ABCD1, ABCD3, ABCE1, ABCF1, ABCF3, ABRAXAS2, ACACA, ACAT1, ACIN1, ACLY, ACO2, ACOT8, ACOX1, ACP1, ACTB, ACTC1, ACTG1, ACTG2, ACTL6A, ACTN1,
ACTN2, ACTN3, ACTN4, ACTR1A, ACTR2, ACTR3, ACTR3B, ACTR5, ACTR8, ADAMTSL4, ADK, ADNP, ADRM1, AFDN, AFG2A, AFG2B, AFG3L2, AGFG1, AGK, AGO2, AGO3, AGPAT5, AGRN, AHCY, AHNAK,
AIMP1, AIMP2, AKAP8, AKAP8L, AKR7A2, ALAD, ALB, ALDH18A1, ALDH1B1, ALDH1L2, ALDH2, ALDH3A2, ALDOA, ALG1, ALYREF, AMER1, ANAPC1, ANAPC10, ANAPC11, ANAPC2, ANAPC4, ANAPC5, ANAPC7, ANKRD17, ANLN,
ANP32A, ANP32B, ANXA1, ANXA11, ANXA2, ANXA7, AP1B1, AP1G1, AP2A1, AP2B1, AP2M1, AP2S1, AP3B1, APBB1IP, APC, APEH, API5, APOB, AQR, ARAP1, ARCN1, ARF1, ARF4, ARF5, ARFGEF2,
ARFIP1, ARG1, ARGLU1, ARHGAP4, ARHGEF1, ARHGEF2, ARHGEF7, ARID1A, ARL1, ARPC3, ARPC4, ASAH1, ASNS, ASPH, ASS1, ATAD1, ATAD3A, ATAD3C, ATG7, ATL3, ATM, ATP1A1, ATP1A2, ATP1A3, ATP1A4,
ATP2A1, ATP2A2, ATP2A3, ATP2B1, ATP2B2, ATP2B3, ATP2B4, ATP4A, ATP5F1A, ATP5F1B, ATP5F1C, ATP5ME, ATP5MF, ATP5MK, ATP5PO, ATP6V1A, ATP6V1B2, ATP6V1H, ATR, ATRX, ATXN10, ATXN2L, AURKA, AURKB, AXIN1,
AZI2, BABAM1, BABAM2, BAG2, BAG3, BAG6, BAZ1A, BCAP31, BCAS2, BCL7C, BCLAF1, BCR, BID, BLM, BLVRB, BMP2K, BOLA2, BRCA2, BRD2, BRD4, BRD7, BRD8, BRF2, BRIX1, BSG,
BTAF1, BTRC, BUB1, BUB1B, BUB3, BYSL, BZW1, BZW2, C1QBP, CACYBP, CAD, CALCOCO2, CALR, CAMK1D, CAMK2D, CAMK2G, CAMKK2, CAND1, CANX, CAP1, CAPG, CAPN1, CAPN2, CAPNS1, CAPRIN1,
CAPZA1, CAPZB, CARD10, CARD9, CARS1, CAT, CAVIN1, CBL, CBX3, CCAR1, CCDC85C, CCN1, CCNA1, CCNA2, CCNB1, CCNE1, CCNE2, CCNT1, CCT2, CCT3, CCT4, CCT5, CCT6A, CCT7, CCT8,
CD2AP, CDC16, CDC20, CDC23, CDC26, CDC27, CDC37, CDC42EP1, CDC5L, CDC73, CDIPT, CDK1, CDK12, CDK2, CDK3, CDK9, CDKN2AIP, CEPT1, CFL1, CHCHD3, CHD1L, CHD3, CHD4, CHD7, CHD8,
CHEK1, CHERP, CHI3L1, CHLSN, CHMP2A, CHMP4B, CHTF18, CIRBP, CKAP4, CKAP5, CKS1B, CLASP1, CLGN, CLIC1, CLINT1, CLN6, CLNS1A, CLP1, CLPP, CLPX, CLTA, CLTC, CNBP, CNOT1, CNOT10,
CNOT11, CNOT12, CNOT3, COL8A1, COLGALT1, COPA, COPB1, COPB2, COPE, COPG1, COPG2, COPS2, COPS3, COPS4, COPS5, COPS6, COPS7A, COPS8, CORO1C, CORO7, COXFA4, CPNE3, CPSF1, CPSF2, CPSF3,
CPSF4, CPSF6, CPSF7, CPT1A, CRKL, CSDE1, CSE1L, CSK, CSNK1A1, CSNK1A1L, CSNK2A1, CSNK2B, CSTF3, CTNNA1, CTNND1, CTPS1, CTPS2, CTTN, CUL1, CUL3, CUL4A, CUL4B, CUL5, CWC15, CYB5R3,
CYCS, CYFIP1, CYFIP2, CYRIA, CYRIB, DARS1, DAZAP1, DBN1, DCD, DCLRE1B, DCTN1, DCTN2, DDB1, DDOST, DDR1, DDX1, DDX17, DDX19A, DDX19B, DDX20, DDX21, DDX23, DDX39A, DDX39B, DDX3X,
DDX41, DDX42, DDX46, DDX47, DDX5, DDX52, DDX6, DECR1, DEPDC7, DHCR24, DHCR7, DHX15, DHX16, DHX30, DHX8, DHX9, DIAPH1, DIAPH3, DICER1, DIDO1, DIMT1, DLAT, DLST, DMAP1, DNAJA1,
DNAJA2, DNAJA3, DNAJA4, DNAJB1, DNAJB11, DNAJB6, DNAJC10, DNAJC13, DNAJC7, DNAJC9, DNM1, DNM1L, DNM2, DNM3, DNMT1, DOCK1, DOCK2, DOCK5, DOCK8, DPF2, DPM1, DPYSL2, DRG1, DSC1, DSG1,
DSP, DST, DTYMK, DYNC1H1, DYNC1I2, DYNC1LI1, DYNC1LI2, DYNLL1, EBNA1BP2, ECPAS, ECT2, EDC4, EEA1, EEF1A1, EEF1B2, EEF1D, EEF1E1, EEF1G, EEF2, EEFSEC, EFTUD2, EGFR, EHD1, EHD4, EHMT1,
EIF2B4, EIF2D, EIF2S1, EIF2S2, EIF2S3, EIF3A, EIF3B, EIF3C, EIF3D, EIF3E, EIF3F, EIF3G, EIF3H, EIF3I, EIF3K, EIF3L, EIF4A1, EIF4A2, EIF4A3, EIF4B, EIF4E, EIF4ENIF1, EIF4G1, EIF4G2, EIF4G3,
EIF5B, EIF6, ELAVL1, ELF2, ELMO2, ELOB, ELOC, ELP1, EMD, ENAH, ENO1, EP400, EPB41L3, EPN1, EPPK1, EPRS1, EPS15, EPS15L1, EPS8L2, ERAL1, ERCC1, ERCC3, ERCC6L, ERGIC3, ERLIN1,
ERLIN2, ERP44, ESYT1, ESYT2, ETF1, ETFA, ETV6, EWSR1, EXOC1, EXOC2, EXOC3, EXOC4, EXOC5, EXOC7, EXOSC10, EXOSC6, EZR, FAF1, FAF2, FAM120A, FANCD2, FANCI, FAR1, FARSB, FASN,
FBL, FBXO22, FBXO25, FBXO6, FBXW7, FBXW8, FDFT1, FEN1, FER, FERMT1, FERMT3, FHOD1, FIP1L1, FKBP4, FKBP8, FKBPL, FLG2, FLII, FLNA, FLNB, FLNC, FLOT1, FOXK1, FOXK2, FSCN1,
FTSJ1, FUBP1, FUBP3, FUS, FYTTD1, FZR1, G3BP1, G3BP2, GAK, GALK1, GANAB, GAPDH, GARS1, GART, GATAD2A, GATAD2B, GCDH, GCN1, GEMIN4, GEMIN5, GEMIN6, GFPT1, GFPT2, GH1, GLI3,
GLRX3, GLUD1, GMPS, GNA12, GNA13, GNA14, GNAI2, GNAI3, GNAL, GNAO1, GNAS, GNAT3, GNB1, GNB3, GNL3, GOLGA2, GOLGA7, GOLGB1, GP1BB, GPRC5A, GPS2, GRB2, GRK2, GRK3, GRWD1,
GSDME, GSK3A, GSK3B, GSN, GSPT1, GSTK1, GSTP1, GTF2B, GTF2I, GTF3C1, GTF3C2, GTF3C3, GTF3C4, GTF3C5, GTF3C6, GTPBP1, GTPBP4, GULP1, GYS1, H1-1, H1-10, H1-4, H1-5, H2BC11, H2BC13,
H3-4, H4C6, HACD3, HACL2, HADHA, HADHB, HARS1, HASPIN, HAT1, HAUS7, HAX1, HBA2, HBE1, HBG1, HBG2, HBS1L, HDAC1, HDAC2, HDAC5, HDAC6, HDLBP, HEATR1, HEATR3, HEBP1, HECW1,
HELLS, HIC2, HIGD1A, HIP1, HIP1R, HIRA, HK2, HLA-B, HLTF, HMGA1, HMGB1, HNRNPA0, HNRNPA1, HNRNPA2B1, HNRNPA3, HNRNPAB, HNRNPC, HNRNPD, HNRNPDL, HNRNPF, HNRNPH1, HNRNPH3, HNRNPK, HNRNPL, HNRNPM,
HNRNPR, HNRNPU, HNRNPUL1, HNRNPUL2, HP1BP3, HRNR, HSD17B10, HSD17B12, HSD17B4, HSP90AA1, HSP90AA2P, HSP90AA4P, HSP90AB1, HSP90AB2P, HSP90AB4P, HSP90B1, HSPA12A, HSPA1B, HSPA2, HSPA4, HSPA4L, HSPA5, HSPA6, HSPA8, HSPA9,
HSPB1, HSPBP1, HSPD1, HSPE1, HSPH1, HTATSF1, HUWE1, HYOU1, IARS1, IDH1, IDH2, IDH3A, IDH3B, IDH3G, IDS, IFIH1, IGF2BP1, IGF2BP2, IGF2BP3, IGHG1, IK, IKBIP, IKBKB, IKBKE, IKBKG,
ILF2, ILF3, ILK, ILKAP, IMMT, IMPDH2, INO80, INO80B, INO80C, INO80D, INO80E, INPPL1, INTS1, INTS12, INTS13, INTS3, INTS6, INTS8, IPO13, IPO4, IPO5, IPO7, IPO8, IPO9, IQGAP1,
IQGAP2, IQGAP3, IRAK1, IRS4, IST1, ITCH, ITGA4, ITGB1, ITGB2, ITGB4, ITPK1, ITSN2, JUP, KANSL1, KARS1, KCMF1, KCNQ1, KCTD12, KDELR2, KDM1A, KHDRBS1, KHSRP, KIDINS220, KIF11, KIF21A,
KIF27, KIF2C, KIF4A, KIF5A, KIF5B, KIF5C, KIFBP, KLB, KLC1, KLHL12, KMT2D, KNL1, KPNA1, KPNA2, KPNA4, KPNB1, KRT1, KRT10, KRT13, KRT14, KRT15, KRT16, KRT17, KRT18, KRT19,
KRT2, KRT4, KRT5, KRT6A, KRT6B, KRT7, KRT73, KRT77, KRT78, KRT8, KRT80, KRT9, KTI12, KTN1, LAGE3, LAMB2, LANCL1, LARP1, LARP4B, LARS1, LAS1L, LCP1, LDHB, LDLRAP1, LENG9,
LETM1, LGALS1, LGALS3BP, LIMA1, LIMS1, LMAN2, LMNA, LMNB1, LMO7, LONP1, LPCAT1, LPCAT2, LRPPRC, LRRC1, LRRC4, LRRC40, LRRC47, LRRC59, LRRC8C, LRWD1, LSM3, LUC7L2, LYPLA2, LYPLAL1, LYZ,
LZTR1, M6PR, MACF1, MACROH2A1, MAD1L1, MAD2L1, MAGED1, MAGED2, MAGEE2, MAIP1, MAP1B, MAP2K2, MAP2K3, MAP2K4, MAP2K7, MAP3K11, MAP4, MAP7, MAPK1, MAPK14, MAPK8, MAPKAP1, MAPRE1, MARK1, MARK2,
MARK3, MARK4, MARS1, MAT2A, MATR3, MAX, MBD3, MBNL1, MCM2, MCM3, MCM4, MCM5, MCM6, MCM7, MCRS1, MDH2, MDN1, MED12, MED12L, MED16, MED4, MELK, MEMO1, MET, METTL13,
MGME1, MICOS13, MLEC, MLF1, MLF2, MLH1, MLKL, MMS19, MOGS, MORF4L1, MORF4L2, MPP2, MRE11, MRPL19, MRPL43, MRPS22, MRPS23, MRPS34, MSH2, MSH3, MSH6, MSI2, MSN, MTA1, MTA2,
MTA3, MTHFD1, MTHFD2, MTREX, MVP, MYBBP1A, MYC, MYCBP, MYH10, MYH9, MYL12B, MYL4, MYL6, MYO15B, MYO18A, MYO1E, MYO1F, MYO5C, MYO9A, MYO9B, NAA15, NACC1, NAP1L1, NAPA, NAT10,
NBN, NCAPD2, NCAPG, NCAPH, NCKAP1L, NCOR1, NCOR2, NCSTN, NDC80, NDUFA2, NDUFA5, NDUFA8, NDUFS1, NDUFS2, NDUFS3, NEK9, NELFB, NELFCD, NF1, NFIC, NFKB1, NFKB2, NFRKB, NIBAN1, NIBAN2,
NIP7, NIPBL, NOLC1, NOMO1, NONO, NOP2, NOP56, NOS2, NPM1, NQO1, NQO2, NR2C2, NR2F2, NR2F6, NRDC, NRG1, NSF, NSUN2, NSUN5, NTPCR, NUAK1, NUCLEOLIN, NUDC, NUDT21, NUF2,
NUMA1, NUMB, NUP107, NUP133, NUP153, NUP155, NUP188, NUP205, NUP210, NUP214, NUP37, NUP93, OAT, OAZ1, OAZ2, OAZ3, OGDH, OGDHL, OLA1, OPLAH, ORC2, ORC3, OSBPL8, OSGEP, OTOP2,
OTULINL, OXA1L, OXSR1, P4HA1, PAAF1, PABPC1, PABPC3, PABPC4, PABPN1, PAFAH1B3, PAICS, PAK1, PAK4, PARP1, PARP4, PARVA, PARVB, PAXIP1, PBRM1, PCBP1, PCBP2, PCF11, PCM1, PCMT1, PCNT,
PDCD10, PDCD6, PDCD6IP, PDHA1, PDHB, PDIA4, PDIA6, PDLIM7, PDPK1, PELO, PELP1, PES1, PFKL, PFKM, PFKP, PGAM5, PGRMC1, PHB1, PHB2, PHF5A, PHGDH, PI4KA, PICALM, PIGK, PIK3R2,
PIK3R4, PIM1, PIN1, PKM, PKN1, PKN2, PKP3, PLAA, PLEC, PLIN3, PLK1, PLOD1, PLOD3, PLRG1, PLS1, PLS3, PNN, PNP, POGZ, POLD1, POLDIP2, POLE, POLR1A, POLR1C, POLR2A,
POLR2B, POLR2E, POLR2H, POLR3D, POLR3E, PPA1, PPA2, PPFIA1, PPIA, PPID, PPIH, PPIL1, PPL, PPM1D, PPP1CA, PPP1CB, PPP1CC, PPP2CA, PPP2CB, PPP2R1A, PPP2R1B, PPP2R2A, PPP2R5A, PPP2R5B, PPP2R5C,
PPP2R5D, PPP2R5E, PPP6C, PPP6R3, PPT1, PRCC, PRDX1, PRDX2, PRDX3, PRICKLE1, PRKAA1, PRKAA2, PRKAB1, PRKAB2, PRKACA, PRKACB, PRKAG1, PRKAG2, PRKCA, PRKCD, PRKCSH, PRKDC, PRKN, PRMT1, PRMT5,
PRP4K, PRPF19, PRPF3, PRPF4, PRPF40A, PRPF6, PRPF8, PRR4, PRRC2C, PSMA1, PSMA2, PSMA3, PSMA4, PSMA5, PSMA6, PSMA7, PSMA8, PSMB1, PSMB2, PSMB3, PSMB4, PSMB5, PSMB6, PSMB7, PSMC1,
PSMC2, PSMC3, PSMC4, PSMC5, PSMC6, PSMD1, PSMD10, PSMD11, PSMD12, PSMD13, PSMD14, PSMD2, PSMD4, PSMD5, PSMD6, PSMD7, PSMD8, PSMD9, PSME3, PSME4, PSTPIP2, PTBP1, PTBP2, PTBP3, PTGES2,
PTK2B, PTP4A3, PTPN11, PTPN14, PTPN2, PTPN23, PUF60, PUM1, PUM2, PURA, PWP1, PYCR1, PYCR2, QARS, QKI, RAB10, RAB1B, RAB35, RAB5C, RAB5IF, RAB7A, RAC1, RAC2, RACGAP1, RACK1,
RAD18, RAD21, RAD23A, RAD23B, RAD50, RAE1, RAF1, RALY, RAN, RANBP1, RANBP2, RANGAP1, RAP1B, RAP2B, RARS1, RAVER1, RBBP4, RBBP5, RBBP7, RBM10, RBM14, RBM15, RBM17, RBM3, RBM39,
RBM4, RBM45, RBM7, RBMX, RBX1, RCC1, RCN2, RCOR1, REL, RELA, REX1BD, RFC2, RFC3, RFC4, RFC5, RFX1, RFX5, RGPD6, RHBDD2, RIF1, RING1, RIOK1, RNF11, RNF130, RNF146,
RNF17, RNF2, RNF20, RNF32-DT, RNGTT, RNH1, RNPEP, ROCK2, RPL10, RPL10A, RPL11, RPL12, RPL13, RPL13A, RPL14, RPL15, RPL17, RPL18, RPL18A, RPL19, RPL21, RPL22, RPL23, RPL23A, RPL24,
RPL26, RPL27, RPL27A, RPL28, RPL29, RPL3, RPL30, RPL31, RPL32, RPL35, RPL35A, RPL36, RPL37A, RPL38, RPL4, RPL5, RPL6, RPL7, RPL7A, RPL8, RPLP0, RPLP1, RPN1, RPN2, RPP30,
RPS10, RPS11, RPS12, RPS13, RPS14, RPS15A, RPS16, RPS18, RPS19, RPS2, RPS20, RPS21, RPS23, RPS24, RPS25, RPS26, RPS27, RPS27A, RPS28, RPS29, RPS3, RPS3A, RPS4X, RPS5, RPS6,
RPS6KA1, RPS6KA2, RPS6KA3, RPS6KA4, RPS6KA6, RPS6KB2, RPS7, RPS8, RPS9, RPSA, RRBP1, RRM1, RSL1D1, RTCB, RUVBL1, RUVBL2, RXRB, S100A11, S100A8, S100A9, SACK1H, SAR1B, SARS1, SART1, SART3,
SCAF8, SCAMP3, SCAP, SCCPDH, SCFD2, SCO2, SCRIB, SCYL1, SCYL2, SDCBP, SDF2L1, SDF4, SDHA, SDHB, SEC22B, SEC23A, SEC23B, SEC24C, SEC31A, SEC31B, SEC61A1, SEC61B, SEC63, SEH1L, SEM1,
SENP3, SEPTIN11, SEPTIN7, SEPTIN9, SERBP1, SERPINB12, SERPINB8, SERPINH1, SETX, SF1, SF3A1, SF3A2, SF3A3, SF3B1, SF3B2, SF3B3, SF3B4, SFI1, SFPQ, SFXN3, SGPL1, SH3BP1, SHC1, SHOC2, SHROOM3,
SIK2, SIK3, SIN3A, SKP1, SKP2, SLC16A1, SLC1A5, SLC25A1, SLC25A10, SLC25A11, SLC25A12, SLC25A13, SLC25A19, SLC25A21, SLC25A22, SLC25A24, SLC25A3, SLC25A33, SLC25A4, SLC25A5, SLC25A6, SLC2A1, SLC39A7, SLC3A2, SLC7A5,
SLC7A9, SLIRP, SLIT2, SMARCA2, SMARCA4, SMARCA5, SMARCAD1, SMARCB1, SMARCC1, SMARCC2, SMARCD1, SMARCE1, SMC1A, SMC2, SMC3, SMC4, SMCHD1, SMN2, SMURF2, SNAI2, SNAP29, SNAPC4, SND1, SNRNP200, SNRNP40,
SNRNP70, SNRPA, SNRPA1, SNRPB2, SNRPD1, SNRPD2, SNRPD3, SNRPE, SNRPF, SNU13, SNUPN, SNW1, SNX12, SNX2, SNX3, SPEN, SPR, SPRTN, SPTAN1, SPTBN1, SPTLC1, SQOR, SQSTM1, SREK1, SRI,
SRM, SRP14, SRP19, SRP54, SRP68, SRP72, SRP9, SRPK1, SRPRA, SRPRB, SRRM1, SRRM2, SRSF1, SRSF11, SRSF2, SRSF3, SRSF4, SRSF5, SRSF6, SRSF7, SRSF9, SSR1, SSR3, SSR4, SSRP1,
SSUH2, STAB1, STAG1, STAG2, STAT1, STAT2, STAT3, STAT5B, STAU1, STIP1, STK10, STK24, STK3, STK33, STK4, STMN1, STOM, STON2, STRAP, STT3A, STUB1, STXBP2, SUB1, SUCLA2, SUCLG1,
SUFU, SUGT1, SUMO1, SUMO2, SUN2, SUPT16H, SUPV3L1, SURF4, SYK, SYMPK, SYNCRIP, TAB1, TAF1, TAF12, TAF15, TAF5L, TAF9, TAGLN2, TALDO1, TANC2, TANK, TAOK1, TARBP2, TARDBP, TARS1,
TARS2, TBC1D15, TBK1, TBKBP1, TBL1XR1, TCERG1, TCP1, TECR, TFG, TFPT, TFRC, TGM3, THAP1, THOC1, THOC2, THRAP3, TIA1, TIAL1, TIMM13, TIMM23, TIMM50, TIMMDC1, TLN1, TLN2, TMED10,
TMED2, TMED9, TMEM33, TMOD3, TMPO, TNFAIP2, TNIK, TNK1, TNK2, TNKS, TNKS2, TNPO1, TNPO2, TNRC6B, TOMM22, TOMM34, TOMM70, TOP1, TOP2A, TOX4, TP53, TP53BP1, TPP1, TPR, TPX2,
TRAF6, TRAFD1, TRAP1, TRAPPC3, TRIM21, TRIM28, TRIP12, TRIP13, TRMT1L, TRRAP, TRUB1, TSG101, TSPYL2, TTC27, TTC9C, TTK, TTN, TUBA1A, TUBA1B, TUBA1C, TUBA3E, TUBA4A, TUBAL3, TUBB, TUBB1,
TUBB2B, TUBB3, TUBB4A, TUBB4B, TUBB6, TUBB8, TUBG1, TUBGCP2, TUBGCP3, TUBGCP4, TUFM, TWF1, TXNL1, TYMS, U2AF1, U2AF2, U2SURP, UBA1, UBA5, UBA52, UBA7, UBAP2L, UBB, UBC, UBE2C,
UBE2D1, UBE2E1, UBE2M, UBE2N, UBE2NL, UBE2Q1, UBE2S, UBE3A, UBE3C, UBL4A, UBL5, UBN1, UBQLN1, UBR2, UBR4, UCHL5, UCK2, ULK3, UMPS, UNC45A, UPF1, UPF2, UQCRC2, USO1, USP10,
USP14, USP15, USP24, USP39, USP48, USP7, USP9Y, UTP18, UTRN, VAPA, VARS1, VASP, VCAM1, VCL, VCP, VDAC1, VDAC2, VIM, VPS33A, VPS33B, VPS35, VPS36, VPS51, VRK1, VTA1,
WAPL, WASHC5, WDR18, WDR33, WDR36, WDR5, WDR6, WDR77, WIZ, WRAP73, WRNIP1, XPO1, XPO4, XPO5, XPO6, XPO7, XPOT, XRCC4, XRCC5, XRCC6, XRN1, XRN2, YARS1, YBEY, YBX1,
YBX3, YEATS4, YES1, YLPM1, YTHDC2, YTHDF2, YWHAB, YWHAE, YWHAG, YWHAQ, YWHAZ, YY1, ZBTB7C, ZC3HC1, ZMPSTE24, ZNF121, ZNF281, ZNF326, ZNF638, ZWILCH, ZYX

Gene set: PSMD3
proteasome (prosome, macropain) 26S subunit, non-ATPase, 3. The 26S proteasome is a multicatalytic proteinase complex with a highly ordered structure composed of 2 complexes, a 20S core and a 19S regulator. The 20S core is composed of 4 rings of 28 non-identical subunits; 2 rings are composed of 7 alpha subunits and 2 rings are composed of 7 beta subunits. The 19S regulator is composed of a base, which contains 6 ATPase subunits and 2 non-ATPase subunits, and a lid, which contains up to 10 non-ATPase subunits. Proteasomes are distributed throughout eukaryotic cells at a high concentration and cleave peptides in an ATP/ubiquitin-dependent process in a non-lysosomal pathway. This gene encodes a member of the proteasome subunit S3 family that functions as one of the non-ATPase subunits of the 19S regulator lid. Single nucleotide polymorphisms in this gene are associated with neutrophil count. [provided by RefSeq, Jul 2012] (NCBI Entrez Gene Database, 5709)
Link: http://www.ncbi.nlm.nih.gov/gene/5709
